Organism: Homo sapiens
Source: GenCC gene-disease validity submissions

Genes (2):
- MYH7 (myosin heavy chain 7): definitive (autosomal dominant, Ambry Genetics); strong (autosomal dominant, Labcorp Genetics (formerly Invitae)) PMID:18533079 PMID:19035361; definitive (autosomal dominant, G2P) PMID:1552912 PMID:1944483
- MYLK2 (myosin light chain kinase 2): limited (autosomal dominant, Ambry Genetics); limited (autosomal dominant, Labcorp Genetics (formerly Invitae)) PMID:11733062 PMID:24082139; limited (autosomal dominant, PanelApp Australia) PMID:11733062 PMID:20301725

Disease: hypertrophic cardiomyopathy 1
Identifier: MONDO:0008647
